GO term: RNA polymerase II CTD heptapeptide repeat phosphatase activity
Species: Rattus norvegicus
Database: Gene Ontology annotations
Description: Catalysis of the reaction: RNA polymerase II large subunit CTD heptapeptide repeat--phospho-L-serine/threonine (consensus YSPTSPS) + H2O = RNA polymerase II large subunit + phosphate.
Identifier: GO:0008420
Synonyms: CTD phosphatase activity; RNA polymerase II carboxy-terminal domain phosphatase activity
Parent terms: is a protein serine/threonine phosphatase activity; is a RNA polymerase II CTD heptapeptide repeat modifying activity
Child terms with annotated genes: RNA polymerase II CTD heptapeptide repeat S2 phosphatase activity (1); RNA polymerase II CTD heptapeptide repeat S5 phosphatase activity (2); RNA polymerase II CTD heptapeptide repeat S7 phosphatase activity (1)
Aspect: molecular function
Evidence codes: IBA biological aspect of ancestor; IEA electronic annotation; ISO sequence orthology; ISS sequence or structural similarity

Genes annotated directly (8):
- Ctdp1 (CTD phosphatase subunit 1): enables, IEA; IBA; ISO
- Ctdsp1 (CTD small phosphatase 1): enables, IEA; ISO
- Ctdsp2 (CTD small phosphatase 2): enables, IEA; ISO
- Ctdspl (CTD small phosphatase like): enables, IEA; IBA
- Ctdspl2 (CTD small phosphatase like 2): enables, ISO
- Rpap2 (RNA polymerase II associated protein 2): enables, IEA; ISS; IBA; ISO
- Rprd1b (regulation of nuclear pre-mRNA domain containing 1B): enables, IEA
- Ssu72 (SSU72 homolog, RNA polymerase II CTD phosphatase): enables, ISS; IBA; IEA; ISO

Further genes annotated to more specific terms (2):
Ppp1ca, Ppp2ca
